# Extracellular vesicle

Organism: Mus musculus
Source: miEAA, RNALocate precursor

microRNAs (3):
mmu-mir-103-1, mmu-mir-103-2, mmu-mir-138-1
